microRNA: mmu-miR-12206-5p
Species: Mus musculus
Database: DIANA-TarBase v9

Targets supported by HITS-CLIP (4):
P2ry10, Rnf167, Tmem123, Stam2
